Gene set: SPAG11B
Species: Homo sapiens
Database: Harmonizome dataset Pathway Commons Protein-Protein Interactions
Description: sperm associated antigen 11B. This gene encodes several androgen-dependent, epididymis-specific secretory proteins. The specific functions of these proteins have not been determined, but they are thought to be involved in sperm maturation. Some of the isoforms contain regions of similarity to beta-defensins, a family of antimicrobial peptides. The gene is located on chromosome 8p23 near the defensin gene cluster. Alternative splicing of this gene results in seven transcript variants encoding different isoforms. Two different N-terminal and five different C-terminal protein sequences are encoded by the splice variants. Two additional variants have been described, but their full length sequences have not been determined. [provided by RefSeq, Jul 2008] (NCBI Entrez Gene Database, 10407)
Link: http://www.ncbi.nlm.nih.gov/gene/10407
Set type: interacting protein
Association: protein-protein associations from low-throughput or high-throughput protein-protein interaction data
Measurement: association by data aggregation

Genes (1):
SRPK1
